Organism: Homo sapiens
Source: miEAA, NPInter mature

microRNAs (1):
hsa-miR-106a-3p

microRNA set: AC009095.4
